microRNA set: Pank3
Species: Mus musculus
Database: miEAA, NPInter mature

microRNAs (15):
mmu-miR-124-3p, mmu-miR-195a-5p, mmu-miR-1a-3p, mmu-miR-206-3p, mmu-miR-30c-1-3p, mmu-miR-30c-2-3p, mmu-miR-362-3p, mmu-miR-500-3p, mmu-miR-5624-3p, mmu-miR-6349, mmu-miR-6382, mmu-miR-6540-5p, mmu-miR-666-3p, mmu-miR-7a-1-3p, mmu-miR-9-3p
